Organism: Homo sapiens
Source: Probes & Drugs

Targets (7):
- CYP1A2 (cytochrome P450 family 1 subfamily A member 2): biochemical pActivity 4.4
- MEN1 (menin 1): biochemical pActivity 4.4
- FFP: biochemical pActivity 4.05
- KMT2A (lysine methyltransferase 2A): biochemical pActivity 4.4
- CYP3A4 (cytochrome P450 family 3 subfamily A member 4): biochemical pActivity 4.8
- CYP2D6 (cytochrome P450 family 2 subfamily D member 6 (gene/pseudogene)): biochemical pActivity 4.7
- TBXA2R (thromboxane A2 receptor): biochemical pActivity 8.95

Compound: ICI 192605
